Organism: Homo sapiens
Source: Harmonizome dataset HuGE Navigator Gene-Phenotype Associations
Set type: phenotype
Association: gene-phenotype associations by automated GWAS curation
Measurement: genetic association by text-mining

Genes (73):
FH BET1L IL18 ESR1 ASIP PPP2R1A VEGFA CYP1B1 DRD2 XPA TNRC6B CDH1 OGG1 CCNE1 FBXW7 CXCL8 GSTT1 ESR2 IL6 IL1RN NLRP7 HFE CDKN1A SLC16A3 GSTM1
ERBB2 MMP9 KRAS PPARG PIK3CA ACP1 CYP19A1 HMGA2 XRCC1 ABO HSD17B2 OPRM1 IL12RB1 DRD1 CHD4 IL2 MED12 TAF1 CYP1A1 TNF CCDC57 AR HSD17B1 FASN CYP2A13
BRCA1 ERCC2 MMP3 CYP17A1 CCND1 PGR CDK8 EGFR DHCR7 BRCA2 ANGPT2 RTN4 MBD3 IL1B TP53 AURKA COMT IL4 ABCB1 MMP1 IGF2 MPO LEP

Set: Uterine Neoplasms
